# secretion by lung epithelial cell involved in lung growth

Organism: Homo sapiens
Source: Gene Ontology annotations
Aspect: biological process
Evidence codes: IDA direct assay

The controlled release of liquid by a lung epithelial cell that contributes to an increase in size of the lung as part of its development.

Genes annotated directly (2):
- FGF10 (fibroblast growth factor 10): involved in, IDA PMID:10541313
- FGF7 (fibroblast growth factor 7): involved in, IDA PMID:10541313

Identifier: GO:0061033
Parent terms: is a secretion by cell; part of lung growth
